PFOCR Pathways 2023
Organism: Homo sapiens
Source: Enrichr
Each entry lists genes read from a pathway figure of a published paper.

PMC5808955 F1: DAO, SI, MGA, GRB2, PDGFB, PTS
PMC3820452 F2: SOCS3, EGF, STAT3, PBK, TRPM7, EGFR
PMC5810418 F10: AR, TLE5, GSK3B, APC, TLE1, HDAC1, CTNNB1, AXIN1
PMC5810418 F6: APC, CTNNB1, AXIN2, CUL1, SKP1
PMC5810418 F7: RANBP3, APC, WNT3A, FZD5, CTNNB1, LRP6, AXIN1
PMC5810418 F8: TLE4, TLE2, APC, CTNNB1, LRP6, AXIN1, TCF4
PMC5811610 F6: NANP, SLC35A5, NANS, SLC17A1, SLC35A4, CMAS, SLC35A1, SLC17A9
PMC6679203 F1: FLT3, SYK, BAD, GRB2, EIF4E, MTOR
PMC5811677 F3: LYN, CD5, STAT1, SYK, STAT3, MTOR, VAV1, CDC42
PMC5811730 F3: BAD, TSC2, GRB2, MTOR, EGFR, SHE, MDM2
PMC5811730 F4: CR1, EGF, CR2, GRB2, EGFR
PMC5812256 F1: CYP27A1, FGF15, FGF19, CYP7B1, CYP8B1, FGFR4, BAAT
PMC6797603 F1: TUFM, NLRX1, MAVS, PCBP2, UQCRC2, NLRP3, TNF
PMC5812543 F1: ADH4, IDI1, ADH5, KLHL27, PDC
PMC5342378 F8: CDK6, CDH2, GADD45A, CDH1, ZIC1, CDK4, PAX3
PMC5814270 F5: RGCC, CTF1, AKT1, CDK1, LIF, LIFR, IL6ST, EGFR
PMC5814291 F3: EGF, FOXC1, SMO, PTCH1, GLI2, EGFR, PIN1
PMC5814934 F6: BRD4, NOTCH1, CD4, IL15, RBPJ
PMC5857537 F2: KCNJ5, CYP11B2, CYP11B1, ATP2B3, CACNA1D, ATP1A1
PMC5816931 F2: CD4, APC, SYK, CARD9, BCL10, TNF, MALT1
PMC5817350 F2: IL33, MYD88, TRAF6, IRAK1, IRAK4, SIGIRR
PMC4768070 F2: BST2, CD4, TRA, TAB2, TAB1, PDC
PMC5817803 F2: SMO, PTPRZ1, PTPRB, BAD, MTOR, GLI1, ALK
PMC5817811 F2: STAT3, HGF, GAB1, RAC1, GRB2, MTOR
PMC5817860 F3: EGF, BAD, TGFA, GRB2, MTOR, EGFR
PMC5817864 F1: TGFB2, IL6, STAT3, EGFR, JAK1, FGFR3, FGFR2
PMC5817867 F2: STARD13, ERBB2, MYC, TWIST1, NODAL, EGFR
PMC5818364 F2: AGPS, GNPAT, FAS, FAR1, FAR2, LPA
PMC5818417 F2: SMAD3, SMAD2, SMAD4, SRF, NOX4
PMC7926694 F6: TF, GLS2, GPX4, TRF, NCOA4, TP53, SLC7A11, STEAP3
PMC5819875 F2: PORCN, APC, TEF, SP5, MYC, LRP6, AXIN2, LRP5
PMC5819904 F2: GSK3B, APC, TAFAZZIN, AXIN2, AXIN1, LRP5
PMC5819904 F5: SMAD3, LATS1, EGF, APC, CAT, TAFAZZIN, LPA
PMC5454446 F2: STAB2, MEGF10, RAC1, MERTK, GAS6, GULP1
PMC3841149 F9: SHH, SMO, LRP6, PTCH1, LRP5, WNT3
PMC5819907 F1: PLN, BCR, CAV3, CAV2, CD38, MCU
PMC5821264 F1: AR, GSK3B, MMP2, MMP9, MTOR
PMC3189826 F1: SRC, CDH1, ERBB2, CRK, CSK
PMC4331812 F5: MAL, PAH, MET, TYR, TKT
PMC5822708 F6: PROC, PURA, ADK, MET, GNS, MMUT, TYR
